Organism: Homo sapiens
Source: Gene Ontology annotations
Aspect: biological process
Evidence codes: IEA electronic annotation; ISS sequence or structural similarity

Genes annotated directly (2):
- PKD1L1 (polycystin 1 like 1, transient receptor potential channel interacting): involved in, ISS
- PKD2 (polycystin 2, transient receptor potential cation channel): involved in, ISS; IEA

GO term: detection of nodal flow
The series of events by which an endogenous stimulus is received by a cilium on a cell and converted to a molecular signal contributing to left/right asymmetry.
Identifier: GO:0003127
Parent terms: is a cellular response to endogenous stimulus; part of determination of left/right symmetry
